Organism: Caenorhabditis elegans
Source: Gene Ontology annotations
Aspect: biological process
Evidence codes: IBA biological aspect of ancestor; IEA electronic annotation

Genes annotated directly (1):
- F38B2.4 (Adenylate kinase isoenzyme 1): involved in, IEA

Genes annotated directly: involved in, IBA (4):
- F38E11.6 (Adenylate kinase)
- ndk-1 (Nucleoside diphosphate kinase)
- Y48G8AL.15 (nucleoside-diphosphate kinase)
- ZK673.2 (putative adenylate kinase isoenzyme ZK673.2)

Further genes annotated to more specific terms (28):
asb-1, asb-2, asg-1, asg-2, atp-1, atp-2, atp-3, atp-4, atp-5, atp-6, B0001.4, cox-5B, ctps-1, cyc-1, F19B6.1, F58F12.1, hpo-18, ndx-4, R04F11.2, R05D3.6, R53.4, T22D1.3, T26E3.7, unc-32, vha-10,
Y69A2AR.18, Y82E9BR.3, ZC262.5

GO term: nucleoside triphosphate biosynthetic process
The chemical reactions and pathways resulting in the formation of a nucleoside triphosphate, a compound consisting of a nucleobase linked to a deoxyribose or ribose sugar esterified with triphosphate on the sugar.
Identifier: GO:0009142
Synonyms: nucleoside triphosphate anabolism; nucleoside triphosphate biosynthesis; nucleoside triphosphate formation; nucleoside triphosphate synthesis
Parent terms: is a biosynthetic process; is a nucleoside triphosphate metabolic process
Child terms with annotated genes: GTP biosynthetic process (2); UTP biosynthetic process (1); CTP biosynthetic process (4); ATP biosynthetic process (24)
